# collagen type XV trimer

Organism: Rattus norvegicus
Source: Gene Ontology annotations
Aspect: cellular component
Evidence codes: IEA electronic annotation

A collagen homotrimer of alpha1(XV) chains; a chondroitin sulfate proteoglycan often found in specialized basement membranes where it bridges between fibrils.

Genes annotated directly (1):
- Col15a1 (collagen type XV alpha 1 chain): part of, IEA

Identifier: GO:0005582
Parent terms: is a multiplexin collagen trimer
